GO term: RNA polymerase II preinitiation complex assembly
Species: Homo sapiens
Database: Gene Ontology annotations
Description: The formation of a large multiprotein-DNA complex that self-assembles on gene promoter through the sequential recruitment of the general initiation factors that compose the preinitiation complex (PIC) (which may include TFIIA, TFIIB, TFIID, TFIIE, TFIIF, and TFIIH complexes). The PIC engages RNA polymerase II on its DNA template strand and sparks polymerization of the first few RNA nucleotides of the nascent transcript, of which 8 are base-paired with the DNA template within a DNA bubble. PIC assembly may result in a pause step, which marks the end of the PIC assembly and may be followed by promoter clearance (exact synonym: promoter escape). For RNA polymerase II PIC assembly is preceded by the formation of a nucleosome-free region that allows the transcription machinery to access the promoter DNA.
Identifier: GO:0051123
Synonyms: RNA polymerase II transcription PIC biosynthesis; RNA polymerase II transcription PIC formation; RNA polymerase II transcriptional preinitiation complex assembly; RNA polymerase II transcriptional preinitiation complex formation
Parent terms: is a transcription preinitiation complex assembly; part of transcription initiation at RNA polymerase II promoter
Aspect: biological process
Evidence codes: IBA biological aspect of ancestor; IDA direct assay; IEA electronic annotation; IMP mutant phenotype; IPI physical interaction; ISS sequence or structural similarity; NAS non-traceable author statement

Genes annotated directly (46):
- GTF2A2 (general transcription factor IIA subunit 2): involved in, IDA PMID:7958899; IDA PMID:8626665; NAS PMID:8870495; IBA
- MED19 (mediator complex subunit 19): involved in, NAS PMID:11559591
- MED29 (mediator complex subunit 29): involved in, NAS PMID:11559591
- MED11 (mediator complex subunit 11): involved in, NAS PMID:11559591
- TAF4 (TATA-box binding protein associated factor 4): involved in, IPI PMID:27007846
- TBP (TATA-box binding protein): involved in, IDA PMID:10619841; IPI PMID:27007846; IDA PMID:9841876
- TAF3 (TATA-box binding protein associated factor 3): involved in, IPI PMID:27007846
- MED1 (mediator complex subunit 1): involved in, NAS PMID:11559591
- MED7 (mediator complex subunit 7): involved in, NAS PMID:11559591
- MED27 (mediator complex subunit 27): involved in, NAS PMID:11559591
- MED31 (mediator complex subunit 31): involved in, NAS PMID:11559591
- MED22 (mediator complex subunit 22): involved in, NAS PMID:11559591
- TAF6 (TATA-box binding protein associated factor 6): involved in, IPI PMID:27007846; IBA
- TAF9 (TATA-box binding protein associated factor 9): involved in, IPI PMID:27007846; IBA
- GTF2A1 (general transcription factor IIA subunit 1): involved in, NAS PMID:8870495
- MED30 (mediator complex subunit 30): involved in, NAS PMID:11559591
- TAF7 (TATA-box binding protein associated factor 7): involved in, IPI PMID:27007846; IBA
- MED8 (mediator complex subunit 8): involved in, NAS PMID:11559591
- MED20 (mediator complex subunit 20): involved in, NAS PMID:11559591
- GTF2B (general transcription factor IIB): involved in, IDA PMID:10619841; IDA PMID:3029109; IMP PMID:8413225; IDA PMID:9841876; 1 more
- TAF13 (TATA-box binding protein associated factor 13): involved in, IPI PMID:27007846
- GTF2E1 (general transcription factor IIE subunit 1): involved in, IDA PMID:27193682
- MED17 (mediator complex subunit 17): involved in, NAS PMID:11559591
- GTF2E2 (general transcription factor IIE subunit 2): involved in, IDA PMID:27193682
- MED9 (mediator complex subunit 9): involved in, NAS PMID:11559591
- MED10 (mediator complex subunit 10): involved in, NAS PMID:11559591
- MED6 (mediator complex subunit 6): involved in, NAS PMID:11559591
- TAF2 (TATA-box binding protein associated factor 2): involved in, IPI PMID:27007846; IEA
- MED26 (mediator complex subunit 26): involved in, NAS PMID:11559591
- TAF8 (TATA-box binding protein associated factor 8): involved in, IPI PMID:27007846
- MED16 (mediator complex subunit 16): involved in, NAS PMID:11559591
- MED4 (mediator complex subunit 4): involved in, NAS PMID:11559591
- TAF1 (TATA-box binding protein associated factor 1): involved in, IPI PMID:27007846; ISS; IBA
- MED18 (mediator complex subunit 18): involved in, NAS PMID:11559591
- MED21 (mediator complex subunit 21): involved in, NAS PMID:11559591
- MED15 (mediator complex subunit 15): involved in, NAS PMID:11559591
- TAF12 (TATA-box binding protein associated factor 12): involved in, IPI PMID:27007846; IBA
- MED25 (mediator complex subunit 25): involved in, NAS PMID:11559591
- ESR1 (estrogen receptor 1): involved in, IDA PMID:9841876
- TAF11 (TATA-box binding protein associated factor 11): involved in, IPI PMID:27007846; IEA; IBA
- TAF10 (TATA-box binding protein associated factor 10): involved in, IPI PMID:27007846; IEA
- MED23 (mediator complex subunit 23): involved in, NAS PMID:11559591
- TAF5 (TATA-box binding protein associated factor 5): involved in, IPI PMID:27007846
- MED24 (mediator complex subunit 24): involved in, NAS PMID:11559591
- MED28 (mediator complex subunit 28): involved in, NAS PMID:11559591
- MED14 (mediator complex subunit 14): involved in, NAS PMID:11559591

Genes annotated directly: involved in, IEA; IBA (14):
LINC02218, TAF11L10, TAF11L11, TAF11L12, TAF11L13, TAF11L14, TAF11L2, TAF11L3, TAF11L4, TAF11L5, TAF11L6, TAF11L7, TAF11L8, TAF11L9

Genes annotated directly: involved in, IBA (4):
TAF6L, TAF1L, TAF7L, DR1

Complexes and other annotated entities (5):
- Core mediator complex: involved in, NAS PMID:11559591
- General transcription factor complex TFIIA: involved in, NAS PMID:8870495
- General transcription factor complex TFIID: involved in, IPI PMID:27007846
- General transcription factor TFIIB-TBP complex: involved in, IDA PMID:10619841
- General transcription factor TFIIE complex: involved in, IDA PMID:27193682
